alpha-1,2-mannosyltransferase activity
Gallus gallus, Gene Ontology annotations

Catalysis of the transfer of a mannose residue to an oligosaccharide, forming an alpha-(1->2) linkage.

Identifier: GO:0000026
Parent terms: is a mannosyltransferase activity
Child terms with annotated genes: GDP-Man:Man(3)GlcNAc(2)-PP-Dol alpha-1,2-mannosyltransferase activity (1); dol-P-Man:Man(8)GlcNAc(2)-PP-Dol alpha-1,2-mannosyltransferase activity (1); dol-P-Man:Man(6)GlcNAc(2)-PP-Dol alpha-1,2-mannosyltransferase activity (1); dol-P-Man:Man(2)GlcN-acyl-PI alpha-1,2-mannosyltransferase activity (1); dol-P-Man:Man(3)GlcN-acyl-PI alpha-1,2-mannosyltransferase activity (1)
Aspect: molecular function
Evidence codes: IBA biological aspect of ancestor

Genes annotated directly (3):
- ALG9 (ALG9, alpha-1,2-mannosyltransferase): enables, IBA
- PIGB (phosphatidylinositol glycan anchor biosynthesis class B): enables, IBA
- PIGZ (phosphatidylinositol glycan anchor biosynthesis class Z): enables, IBA

Further genes annotated to more specific terms (1):
- ALG11 (ALG11, alpha-1,2-mannosyltransferase)
